Organism: Rattus norvegicus
Source: Gene Ontology annotations
Aspect: cellular component
Evidence codes: IBA biological aspect of ancestor; IEA electronic annotation; ISO sequence orthology; ISS sequence or structural similarity

Genes annotated directly (6):
- Eml1 (EMAP like 1): colocalizes with, ISS | located in, ISO
- Hnrnpu (heterogeneous nuclear ribonucleoprotein U): located in, ISS; ISO
- Kif18a (kinesin family member 18A): is active in, IBA | located in, IEA; ISO
- Kif18b (kinesin family member 18B): is active in, IBA
- Map10 (microtubule-associated protein 10): is active in, IBA | located in, ISS; ISO
- Prc1 (protein regulator of cytokinesis 1): is active in, IBA

Genes annotated directly: located in, IEA; ISO (7):
Aurkb, Cenpe, Cttn, Kif20b, Map9, Numa1, Rcc2

GO term: mitotic spindle midzone
The area in the center of the anaphase spindle consisting of microtubules, microtubule bundling factors and kinesin motors where the spindle microtubules from opposite poles overlap in an antiparallel manner.
Identifier: GO:1990023
Parent terms: is a spindle midzone; part of mitotic spindle
